GPR65 (Homo sapiens): relations recorded in MSigDB transcription factor motif sets

GPR65 has its expression controlled by ETS2; FOXM1; HMGA1; IRF1; MAX; MYC; STAT1; STAT2; VSX1.